# Fructose-1,6-diphosphatase Deficiency

Organism: Mus musculus
Source: PathWhiz, Enrichment Map gene sets
Note: members projected from human orthologs

Genes (14):
- Mpc1 (mitochondrial pyruvate carrier 1)
- Mdh2 (malate dehydrogenase 2, NAD (mitochondrial))
- Hk2 (hexokinase 2)
- Pck1 (phosphoenolpyruvate carboxykinase 1, cytosolic)
- Tpi1 (triosephosphate isomerase 1)
- G6pc1 (glucose-6-phosphatase catalytic subunit 1)
- Eno1b (enolase 1B, retrotransposed)
- Pgam2 (phosphoglycerate mutase 2)
- Slc25a11 (solute carrier family 25 (mitochondrial carrier oxoglutarate carrier), member 11)
- Pank4 (pantothenate kinase 4)
- Galm (galactose mutarotase)
- Aldoa (aldolase A, fructose-bisphosphate)
- Fbp1 (fructose bisphosphatase 1)
- Gpi1 (glucose-6-phosphate isomerase 1)

Identifier: PW122106
